# ZFP42 (ZFP42 zinc finger protein)

Organism: Homo sapiens
Source: TransmiR v3, ChIP-seq

Level 1: binding at a predicted promoter (15):
hsa-mir-10396a, hsa-mir-10396b, hsa-mir-10401, hsa-mir-23b, hsa-mir-24-1, hsa-mir-27b, hsa-mir-3648-1, hsa-mir-3648-2, hsa-mir-6081, hsa-mir-6724-1, hsa-mir-6724-2, hsa-mir-6724-3, hsa-mir-6724-4, hsa-mir-873, hsa-mir-876

Level 2: binding at a promoter supported by high-throughput data (15):
hsa-mir-1322, hsa-mir-2278, hsa-mir-3140, hsa-mir-3146, hsa-mir-3192, hsa-mir-3677, hsa-mir-4453, hsa-mir-4641, hsa-mir-4655, hsa-mir-4657, hsa-mir-4720, hsa-mir-4727, hsa-mir-4782, hsa-mir-588, hsa-mir-940
